GO term: inositol biosynthetic process
Species: Homo sapiens
Database: Gene Ontology annotations
Description: The chemical reactions and pathways resulting in the formation of inositol, 1,2,3,4,5,6-cyclohexanehexol, a growth factor for animals and microorganisms.
Identifier: GO:0006021
Synonyms: inositol anabolism; inositol biosynthesis; inositol formation; inositol synthesis; vitamin Bh biosynthesis; vitamin Bh biosynthetic process
Parent terms: is a inositol metabolic process; is a polyol biosynthetic process
Aspect: biological process
Evidence codes: IBA biological aspect of ancestor; IEA electronic annotation; IGI genetic interaction

Genes annotated directly (3):
- IMPA1 (inositol monophosphatase 1): involved in, IEA
- IMPA2 (inositol monophosphatase 2): involved in, IEA
- ISYNA1 (inositol-3-phosphate synthase 1): involved in, IGI with UniProtKB:P11986 PMID:23902760; IEA; IBA
